Organism: Homo sapiens
Source: miEAA, miRTarBase mature

microRNAs (69):
hsa-miR-1-3p hsa-miR-1207-5p hsa-miR-1247-3p hsa-miR-1249-5p hsa-miR-1271-5p hsa-miR-1291 hsa-miR-1293 hsa-miR-136-3p hsa-miR-182-5p hsa-miR-193b-3p hsa-miR-205-3p hsa-miR-24-3p hsa-miR-2467-5p hsa-miR-25-5p hsa-miR-3150b-3p hsa-miR-363-5p hsa-miR-3929 hsa-miR-4269 hsa-miR-4292 hsa-miR-4478 hsa-miR-4483 hsa-miR-4510 hsa-miR-4514 hsa-miR-4528 hsa-miR-4537
hsa-miR-4689 hsa-miR-4692 hsa-miR-4695-5p hsa-miR-4722-5p hsa-miR-4736 hsa-miR-4742-5p hsa-miR-4746-3p hsa-miR-4763-3p hsa-miR-4779 hsa-miR-4784 hsa-miR-485-5p hsa-miR-498-5p hsa-miR-5186 hsa-miR-541-3p hsa-miR-6127 hsa-miR-6129 hsa-miR-6130 hsa-miR-6133 hsa-miR-654-5p hsa-miR-665 hsa-miR-6715b-5p hsa-miR-6721-5p hsa-miR-6742-3p hsa-miR-6745 hsa-miR-6756-5p
hsa-miR-6759-5p hsa-miR-6766-5p hsa-miR-6774-5p hsa-miR-6775-3p hsa-miR-6776-5p hsa-miR-6791-5p hsa-miR-6797-5p hsa-miR-6808-5p hsa-miR-6827-5p hsa-miR-6854-5p hsa-miR-6858-5p hsa-miR-6884-5p hsa-miR-6893-5p hsa-miR-7150 hsa-miR-7160-5p hsa-miR-765 hsa-miR-873-5p hsa-miR-940 hsa-miR-96-5p

microRNA set: S100A16
